GIN1
Homo sapiens, miEAA, NPInter mature

microRNAs (32):
hsa-miR-1248 hsa-miR-1270 hsa-miR-133b hsa-miR-138-2-3p hsa-miR-146a-3p hsa-miR-146b-3p hsa-miR-185-3p hsa-miR-1915-3p hsa-miR-223-3p hsa-miR-26a-1-3p hsa-miR-26a-2-3p hsa-miR-27b-3p hsa-miR-320a-3p hsa-miR-320b hsa-miR-335-3p hsa-miR-362-3p hsa-miR-382-5p hsa-miR-4306 hsa-miR-4311 hsa-miR-452-3p hsa-miR-4644 hsa-miR-4676-3p hsa-miR-489-3p hsa-miR-500b-5p hsa-miR-502-3p
hsa-miR-576-3p hsa-miR-599 hsa-miR-620 hsa-miR-630 hsa-miR-633 hsa-miR-664a-3p hsa-miR-892c-3p
